# BL3591 (HIST1H3A)

Organism: Homo sapiens
Source: Harmonizome dataset NURSA Protein Complexes
Set type: protein complex
Association: protein-protein complex associations by identification of protein in complex recovered using IP-MS
Measurement: protein complex by immuno-precipitation followed by mass spectrometry

Genes (27):
UBR7, RPS4X, GEMIN4, HSPA8, TUBB4B, NUCLEOLIN, TUBA3E, EXOSC4, HSPA2, FAM89A, POLDIP3, PAPSS1, DDX20, TUBB, EXOSC10, HSPA6, POLR2E, RBBP7, SCLY, TUBB6, HSPA5, HAT1, DNAH7, LIMS2, TOP2A,
TUBB2A, HSPA1B
